Organism: Homo sapiens
Source: Harmonizome dataset GO Biological Process Annotations 2023
Set type: biological process
Association: gene-biological process associations from curated gene annotations
Measurement: association by literature curation

Genes (12):
ADGRB2 LACRT NFAT5 NFATC1 NFATC2 NFATC3 NFATC4 PPP3CA PPP3CB PPP3CC PPP3R1 PPP3R2

Gene list: calcineurin-mediated signaling
Link: http://amigo.geneontology.org/amigo/term/GO_0097720
